Organism: Nakaseomyces glabratus CBS 138
Source: Gene Ontology annotations
Aspect: molecular function
Evidence codes: IEA electronic annotation

Genes annotated directly: enables, IEA (6):
CAGL0J06424g CAGL0L08250g CAGL0L11924g YKU70 CAGL0L03454g CAGL0I07623g

Further genes annotated to more specific terms (6):
CAGL0H00759g, CAGL0I02222g, CAGL0J01980g, CAGL0K02431g, CAGL0L11198g, CAGL0M05423g

GO term: DNA helicase activity
Unwinding of a DNA helix, driven by ATP hydrolysis.
Identifier: GO:0003678
Synonyms: ATP-dependent DNA helicase activity
Parent terms: is a helicase activity; is a ATP-dependent activity, acting on DNA
Child terms with annotated genes: four-way junction helicase activity (1); single-stranded DNA helicase activity (5); 3'-5' DNA helicase activity (4); 5'-3' DNA helicase activity (1)
